Organism: Homo sapiens
Source: DSigDB
Evidence: PubChem bioassay activity

Targets (8):
- VDR (vitamin D receptor): Potency 32.8028 uM
- TP53 (tumor protein p53): Potency 12.5893 uM
- MAPK1 (mitogen-activated protein kinase 1): Potency 31.6228 uM
- AR (androgen receptor): Potency 8.1678 uM
- CYP19A1 (cytochrome P450 family 19 subfamily A member 1): Potency 9.1644 uM
- ALDH1A1 (aldehyde dehydrogenase 1 family member A1): Potency 19.9526 uM
- ESR1 (estrogen receptor 1): Potency 8.9125 uM; Potency 41.2962 uM; Ratio Potency (uM) 53.9599 uM
- KCNH2 (potassium voltage-gated channel subfamily H member 2): Potency 25.1189 uM

Compound: Digitonin
